Organism: Mus musculus (genes given as human orthologs)
Source: ChEA3, literature ChIP-seq library
Content: genes bound by the factor in one published ChIP-seq study

Putative targets (1346):
SAFB2, AGBL5, FNIP2, PDC, TMC8, SOBP, CNRIP1, ZC3H6, XYLT2, TRIM46, EMG1, CD28, PGAM5, XIST, SALL4, MMP19, FBXO47, PLEKHA1, WDR31, CELF5, DNAH1, RNF34, SF3B4, GRAMD2B, GARIN4,
ABCA2, ANKRD52, ENC1, MYOG, CCDC88A, NXF1, YTHDF1, ZFR2, RAPGEF6, H6PD, ATP5IF1, TTPA, IL15RA, USP15, RPL23, KCTD20, CAMK2N2, CD300C, MXI1, ACTA2, TOMM20, FAM110B, MALAT1, KBTBD2, LY9,
OXCT1, RPRD2, SCIN, RNF181, TNNC2, PRR11, GCC2, CD302, SMAP2, CSF2RA, AGL, UBE2N, SLC6A9, LIME1, VPS41, DAXX, SP1, NR4A3, BSPRY, PML, OSM, RANBP6, CDC42, SACK1F, CD14,
HSD17B2, IFNAR2, RBM41, FAU, DNAAF10, CCDC83, CFAP144P1, CS, DUSP28, CCIN, RPL4, CMBL, RUFY4, ST3GAL5, ZBTB2, COX6A2, IRGQ, DUSP12, NIPAL4, RTN4RL1, OSCAR, PCTP, SERINC2, ENTPD7, SECISBP2L,
POLD4, ZBTB1, CUL9, AMT, PCNX2, TMED7, DONSON, FITM2, SIGLEC1, TREM2, CD68, ABR, FASTKD1, NHERF4, CD63, PRRT3, KNTC1, HSPB1, CCDC126, PATZ1, ZNRF4, RPAP1, PDIK1L, TCF19, NFS1,
SACS, LCP2, BCL6B, CPXM1, PIGX, SERPINB7, TRIM16, GDF3, ZAP70, UNC5A, NCKIPSD, CDH15, KLRC3, CDH3, ROCK2, CEP170, RGS1, PTGES2, MTF2, DNAJC7, CIMIP2B, NUP210L, ERCC4, SNHG12, CCDC162P,
SRF, CYTH1, NUDT17, FKBPL, CALCA, PIAS3, PREX1, GDI2, CD300LF, LSM4, DNAJB7, ECSIT, KCNAB3, SEM1, TDRD9, MIR340, ASXL2, SRSF9, SLC38A2, MMP8, ARL16, ICE2, VPS54, TRIB1, SLC34A3,
GUK1, SIK2, MTRF1L, LUC7L, EYA3, ETNK1, KIF1B, GTF3C2, FZD7, CFL1, TMEM53, NMI, TRIM7, DAPK3, ALPK3, PHGDH, AKNA, FNTB, TSR2, CILP, SLC16A6, POFUT2, UNC119B, L2HGDH, DCAF7,
GPR61, SNORA21, FLYWCH1, SUOX, PIGG, KNG1, AGPAT5, PGAM1, SSC4D, CASQ1, STAT5B, CCDC158, FAM120A, AGPAT1, RAB3IL1, ARID3A, TEKT3, MC1R, KRI1, NMT2, FXYD2, RAVER2, SETD5, ASXL1, ANKRD49,
LRRC63, AP4E1, TMEM231, SLC7A6OS, NUDC, CLTB, SEMA3G, CASP12, GCNT1, PI15, SPATA22, TMEM121B, DEFB130A, HHATL, DCAF8, STAMBPL1, CNTRL, TTC33, ECE2, GPR84, CD79B, PDGFRL, ATP6V1D, OGDH, SCOC,
DOCK7, RNF41, MDM4, SLC6A4, MEF2D, STAT1, MIR130B, NASP, UBE2V2, ACY1, GBA2, BBS9, TFEB, CHST3, MIR103A2, SYT11, SYNJ2BP, ABHD13, CCNG1, GARS1, PPP3R1, CEBPB, SHARPIN, TMEM50B, CSNK2A2,
P2RX3, SLC48A1, ZMAT5, TMEM17, INPP5B, MIR142, MAST2, NDUFA7, GPHRB, PAQR6, PHF12, M6PR, UBE2V1, ADO, SPC25, GNA14, LYSMD1, ARF5, CNOT4, WDR75, KLF9, GNRH1, CLPS, NDUFA11, CHEK1,
CDHR3, NEPNP, CEL, TOB2, ZMYND8, DIRAS2, MRPL12, DNAJC28, IVNS1ABP, EIF5A, FOXO3, EAF2, FAABTP, CCND3, NPRL3, RFX2, MXD3, RBM4B, ABTB2, CORO1B, ANXA9, ANXA1, ISY1, ADGRF4, RAB17,
MIR152, RBM34, TMEM202, VMP1, DCLRE1C, FBXL12, CCDC80, PRG3, NAGS, ABCB8, CRYGA, GTPBP1, TRIO, PPOX, PBX2, SULT6B1, ATAD5, TNFSF4, LRRK1, PHF21A, SPDL1, SCGB1A1, BTBD2, PIK3IP1, KIF14,
USP48, FBXO22, TADA3, FARS2, PRSS23, MIR21, RDH11, SPAG1, CDH23, PNMA3, CDC42EP5, HCRT, PRM2, CMAS, FIBP, HOGA1, CDKN3, SF3B2, TMEM144, TOMM20L, MAML1, GPBAR1, AGAP2, TBC1D14, GPD2,
PRCC, RNFT2, COMMD5, SH3GL3, RAC1, EIF3J, ABCC3, TCF4, MNT, BAD, NEU2, ZC3H15, ZC3H12C, OTUB2, PRKAR1A, QPCT, ST6GALNAC3, NDRG1, DVL2, LALBA, CORO6, IGF2BP3, KLHL27, ATP6V1G1, ZC3H14,
ZDHHC9, H2AJ, CHST5, STK36, ENO3, ARHGAP17, CFAP20, TBPL2, PARVB, PIM3, ULK3, RFX1, RUNX3, RXYLT1, CHCHD5, PAIP2B, PURB, SECISBP2, GCH1, FXYD4, KLHDC1, DPEP3, GLOD4, PHACTR1, ERO1A,
GLTP, PANK4, FAIM2, VOPP1, ZP3, AK5, CNGA3, DNAAF5, MTREX, PLA2G2E, EIF2AK2, SNORD47, CAPZA2, TLK1, FGFBP3, SLC25A19, CALCB, PLA1A, SERPINA9, CARMIL1, CAVIN1, PCDHGC4, WIPF1, BAMBI, ADGRE4P,
ELANE, CDC16, TRIAP1, PEX2, PAQR7, TGIF1, GALNT14, DPCD, CEP152, C2CD4C, MLH3, GARIN5B, BIRC5, MS4A3, NKD2, NUAK1, CRK, SCO2, ECSCR, RMND5B, NEAT1, RBKS, SCARNA6, DDX47, GP6,
AMZ1, CRTC2, OLIG1, GGA1, PPP4R3B, HSD17B3, PTGES3, PLD1, OPRL1, RNPEPL1, STRA8, ADRM1, MIR22, MIR199B, TRA2A, DDX41, BRD2, ARL4A, PEX3, CCR7, PNPLA5, SNN, ALPK2, MS4A7, UBE4B,
USH1G, VPS28, TBX21, MIR411, GFPT1, HS3ST2, TSFM, CCT4, ARHGAP45, SCAMP4, UGT1A1, UBE2L3, SERPINE1, PON1, CD300LB, DUSP16, NPL, C1RL, ARHGEF11, RCN2, NAGLU, RIPK1, RDH10, HKDC1, ITGA5,
GH1, USP27X, F3, DHRS11, DYNLT2B, MYBL1, ARHGEF2, PHB1, SLC25A45, NCF4, ART4, SPECC1, RBM17, TUBA1C, HHEX, TBC1D24, CC2D2A, NEK6, GMFG, MBD2, ACSM3, RBPMS, CDCA5, NOD2, BZW2,
GSDMA, C2CD2, CBLN3, PMVK, TMEM150A, PRKACA, SPAG4, GON4L, PTPN2, PCDH1, CCDC28B, RCHY1, SMPD2, KLHL40, SIPA1L2, PRCP, CNR2, IMPA1, AIRE, TARDBP, MAP3K3, ACSM2A, GEMIN8, LRRC2, CCN4,
HM13, H3C8, OPN1SW, PLEKHG6, SEMA4D, ARHGAP31, CSF2RB, NCR1, AGER, SPATA2L, MKRN1, PDE6H, RPS19BP1, GAMT, GCNT2, AP1B1, BACE2, DCUN1D5, NCOA7, DHRS7B, APP, MRPL39, BCL2L11, ANKLE2, MED6,
TMBIM6, NELFE, SSTR4, SMIM11, PCBP2, CDC25B, TPT1P1, FBXO24, ATP13A2, SLTM, JMJD8, ASPH, ARHGAP26, NAA80, EXD2, CASP4, B3GNT3, CERKL, IGFL3, SERPINB2, ARIH2, PAN2, MRPS24, OXR1, ANXA13,
TRAF1, CLEC12A, CLASP1, SMCR8, ATP2A2, SLC75A1, ARMC7, ADIPOR1, FNDC8, CYB561, SSR2, PPIL1, SSH2, PHLDA1, AMD1, PRAM1, KDM2B, UROS, REEP6, CACYBP, TMPRSS7, TMEM106B, USP17L5, SERPINB5, SART3,
SYNC, CATSPER4, NFKBIL1, CLCA2, ELMOD2, PRLH, SINHCAF, TMED6, ATXN7L2, TMPO, GJA10, RHOU, MAPRE3, NSL1, PPP1R21, ARSA, UNC93B1, KLF10, THUMPD2, LAMC1, SLC7A3, TNXB, UFC1, RTN4, CHPT1,
NOTCH3, RPN1, S100A9, CNPY3, NUB1, TAOK1, GSTO2, ZFTRAF1, INPP4B, MIR874, SNX22, FGD4, HCAR2, GNB2, PMP22, AURKB, PABPC1, GLIS2, ATP6V1G2, PPP2R5E, RNF144A, NDUFS4, RPL8, NCF1, MAGOHB,
PLSCR3, BST1, MIOS, ENTPD8, FBXO27, PCGF2, ITSN1, RNF130, RNF187, WIPF2, ERGIC3, ECEL1, NUAK2, TGS1, LOXL3, CTSF, PHF14, ETV6, SDSL, CARMIL2, OTX1, INCA1, DDIT3, TRIM8, COL27A1,
NLRP5, NRIP2, RSPH9, MATN3, PLCD3, MRC1, SAXO6, EIF3B, DNTTIP1, TMCO5A, DYNC2I2, PEDS1, SNAP29, MGRN1, SNRNP27, FRG1, SELENOP, ERI2, XRCC3, SLC1A2, BAP1, RPL10A, PELI3, STEAP4, PSMB3,
CD300A, RPS27A, CTSK, AIPL1, AGGF1, UTP4, SBNO2, SIN3B, MCTP1, ADD3, SSH3, NQO2, INSRR, SLC44A3, GGT1, THOC5, QSOX1, FCGR2B, DYNLRB1, TMA7, EIF2B2, NPFF, CYTIP, MIP, LRRC32,
KDM6B, LITAF, RACGAP1, AGFG2, PLXDC2, FAM234A, PALM, AKAP7, SCGN, GIT2, ZBTB17, DUSP22, COL7A1, SLC12A7, TENT2, F12, CLEC5A, MIR185, OTUB1, NRROS, CUL3, ANAPC1, CCDC86, SDHC, CELA2A,
CHAD, PHOSPHO1, RXRB, PDZD11, ISLR2, NAMPT, FBXL19, LSM12, AMIGO1, USP49, SEMA3F, PPME1, FBXL5, ITPKB, TAF5L, CELA1, FYCO1, RYK, PDHX, RELA, INTS5, WNT10B, TUBB2A, PIP5KL1, NINJ1,
EXOSC4, GGA3, ZDHHC12, TSLIG1, MIR671, GLYCTK, PGGT1B, CNTNAP1, ING1, DLX2, MRPS10, LPAR6, FAM167A, DCTN1, H4C14, BYSL, TNNC1, MSTO1, TNP2, MYL6B, CWF19L2, NHERF1, SDHD, SRA1, TCHP,
THRA, PRPSAP2, LHFPL6, MRPL28, UQCRFS1, DCPS, NUDT15, BNC1, SNAP47, MTERF4, DERL2, CHCHD6, HEXA, AQP3, NOL7, MIB1, RASGEF1A, STOM, RAB36, PLCG1, CC2D1B, MLLT1, LIPC, BTNL2, METTL21A,
RBPMS2, FPGS, RYR1, CBFA2T3, GNB3, ZZZ3, COQ7, SDCBP, CASP8AP2, DNMT3B, SLC30A2, HMG20B, KANK3, OFD1, HPGDS, SETDB1, VSIG10, MANBAL, ESYT2, PODXL2, RALGAPA1, TULP4, FGL2, ABCC5, LMO1,
ALDH3B1, SLC12A5, TRAPPC5, NCOA3, MYOM3, EPS8L1, COL4A5, CLK3, CTBP1, DTX4, MIR24-1, TREX2, BAHD1, RBM47, PER1, PRTN3, RAB1A, ENDOG, DQX1, CYTH4, DRC10, MTHFD1L, ITGB2, RPS6KL1, IGSF6,
GRAP2, EPCAM, POLDIP3, DBNL, TRIM62, MAP4K2, PFN1, NCOA6, KBTBD3, PTPN13, GPT, RPL7, ZSWIM3, PAK1IP1, PATL1, COX6A1, MYO1C, GPRC5C, SLC7A7, VCAM1, SLC3A2, EPM2AIP1, SOX18, STYXL1, CPEB4,
MIF4GD, OGFRL1, LIPN, DHRS13, STIM2, PSAP, LRRK2, ARHGAP9, ADAM1B, AQP12A, NAA38, SERPINF2, TULP1, SLC46A3, MYD88, KMT2C, NPAS2, PGA5, P4HA1, KCNK7, HLCS, KDR, PPIL6, CAMTA2, TARS2,
FREM3, OTUD3, PRSS45P, FBLIM1, ASCC2, EBAG9, UBTD1, SNORD104, STX12, CALU, TNFSF13B, PNPLA1, CDR2L, F7, CPLX3, SDK2, ZP1, USP18, WFDC3, CD82, PM20D1, SUPT3H, BTN2A2, MTPAP, PLA2G2A,
KLHL25, SLAIN1, ASPN, ACKR1, UNC50, IFNA14, RND1, GPD1L, CRLF3, DTNBP1, SLC35F4, SLC39A7, PGK1, SPINT2, WEE1, DRAM2, DCTN4, MED4, FANCE, POM121, RANBP9, ADAP2, CCM2, MRPS5, MLLT10,
PDCD1LG2, CCT6A, GNAI3, CACNB1, PELI1, TRIP12, MELTF, IL31, TNFAIP3, ST14, MDFIC, LTBP4, NAA35, SCTR, COMMD8, IRF4, TAB2, LEPROTL1, MLLT3, EIF4A1, HSD17B8, BCL2L10, RBM15, COX7A2, PLEKHM1,
GTPBP2, SCN3B, MOB3A, FADS1, TMEM236, DGKZ, CD9, FBXL21P, GADD45B, TRABD, SYNDIG1L, PITPNM1, DUSP4, PI4K2A, CNKSR1, HEXIM2, METTL1, BICDL2, MIR758, LRP4, MSRB3, PGM1, BCL11B, GATA3, UBASH3B,
HYOU1, PDIA2, SALL1, MIR381, NCKAP1L, DNASE1L2, ADNP2, TNFAIP8, SIT1, BRD3, BRMS1, XPO1, ADIPOQ, SRPK1, TRMT10A, GAPDH, IQCC, CD7, ACP3, PARL, PTMS, PES1, SYNCRIP, YARS1, WDR90,
BPHL, MPV17L2, NDUFS8, H2BP2, DSPP, POLR1A, TRIM36, DNAJC16, CC2D1A, FCF1, PRSS42P, NUDT8, SIPA1L1, AZGP1, CDK5RAP2, PTPRCAP, DPYS, HYAL2, MIRLET7G, EPB41L4B, FNBP1, ST3GAL4, ATG4D, GANC, MTDH,
CTPS2, C12orf57, AHNAK, TYRO3, F10, BIRC3, PAPPA, ZDHHC5, PLPP5, TNFRSF1A, CSGALNACT1, HPDL, CENPK, UNK, TJAP1, HSPA12B, RMND1, PPP1R3G, TMEM102, RUNX1, FBXL6, TRNAU1AP, PPM1G, MPHOSPH9, LY6G6C,
IKZF1, MMP25, STBD1, FAM110D, PGK2, NMRK2, GSTT4, NPTN, ALOX12, NIFK, PRR3, ACTR3, ACBD4, STAT3, HMGB1P1, PYGB, BGLAP, VASH2, MOG, GSTK1, B4GALNT3, RET, CNIH4, TNK1, MALT1,
GCSH, LYN, CLDN19, RAD54B, PGAM2, RNF186, LTA4H, ACTR1A, MACO1, RHBDD3, GGTA1P, CAV2, TMEM115, PAK2, SEC11A, TRAPPC3, TBXAS1, MAP3K14, NSDHL, FBXW11, PTPN1, CCL4, CAPN5, AIP, GNAQ,
TANGO6, KLK10, OPN5, EIF4ENIF1, SNORD67, KLHDC9, MIR323A, SHD, SLC35G3, SERPINB9, BCS1L, POPDC2, SNX17, SLC25A25, IFRD2, LARP1, MMP12, PEAR1, MIR146B, SPRED2, GATA4, ARHGAP27, EVI2A, GDPD1, EHD1,
GAS2L3, CLN8, MYO1E, RASAL3, IP6K3, GADD45A, RAD51D, CCL2, PRKAG2, SLC35B4, TXNDC8, SLC49A4, COPZ1, IPO8, MSS51, PCIF1, SH3BP5L, TMCC1, BAZ2A, TNIP1, METRNL, KIF24, HNRNPA0, ATP2B1, TBC1D23,
POLE3, SERF1A, PIK3R5, DEGS1, CMTR1, HMGCS2, TSKU, CHURC1, TMEM106A, ZSCAN12, MIR29A, SNAPC5, CLEC4E, TSPOAP1, IFT122, SCAF4, DUOX1, BCL11A, SHISA5, ASPG, FBXW5, AMZ2, METTL8, PHF20L1, NLRP3,
PLEKHO1, GPR141, CASP9, IL36RN, SNORA75, DSN1, XTBD1, AP2B1, STK24, CALB2, GALNT5, PPM1L, CCL7, DCUN1D3, TMEM50A, CENPO, NME2, CD44, H1-4, JAK3, PNPO, TRIM23, PDXP, SPATA3, BCL2L13,
RNASEH2C, PEF1, NFAT5, LAMP1, CASP1, C4B, KLHDC8B, MRPL45, UNC5C, RPL3L, CHRNA9, TNIP3, KLHDC10, SLC25A24, TXNRD3, SOWAHB, LEFTY2, RFX7, TATDN2, TSPAN1, PLXNA1, AP1M2, TRNP1, CCNDBP1, HVCN1,
MTMR2, FLI1, TRAPPC4, BFSP1, RSBN1, GRINA, XKR7, RNF180, PDE9A, HIPK4, TEC, SF1, OTULIN, REEP5, EME1, HNF1A, LILRB4, TOR1B, PDE8A, UBE2Z, SRSF3

Experiment (factor, PMID, method, cell type, species): SPI1 20176806 CHIPSEQ THIOMACROPHAGE MOUSE
